# EBF2 (EBF transcription factor 2)

Organism: Homo sapiens
Source: ChEA3 tissue library, urinary
Content: genes co-expressed with the factor in samples of this tissue

Co-expressed genes (300):
POSTN GRIN3A SERPINI1 OMD COL1A1 IGF1 OLFML1 OGN NTN1 CNTN5 ARHGAP20 CDON SMOC2 ISLR CBLN4 LHX9 EBF3 TRGC1 MFAP5 PDGFRL AVPR1A ASPN COL12A1 SIX6 WFIKKN2
DACT1 KLK15 CYP1B1 TBX22 KLK3 CNTN4 AFF3 ST6GAL2 RSPO3 RXFP2 ITGA4 GALNT17 SLC38A8 INSYN1 ITM2A COL6A6 LAMB4 FBN2 CFTR ADGRL2 HEPACAM2 GFRA2 ASCL4 PVALB FMOD
KLF12 GPRC6A GLT8D2 GAS7 ADGRL3 CTNNA2 FNDC1 BOC CD248 NEXMIF ELN KIT KRT8P13 PRRX1 FNDC5 TTYH2 GXYLT2 COL1A2 EPB41L2 HMGCLL1 SHISA3 CPLX1 PEG3 PCOLCE CBLN2
RTL9 COL3A1 RECK PSG9 DDR2 MARCHF11 PGGHG TMEM131L PDGFD INPP5J PSKH2 LIN7A ECM2 SORCS3 ZEB1 CNTN1 UBE2QL1 PSG5 SORCS2 NRG3 NKX6-1 SUSD5 PLAGL1 KCTD12 LEF1
SPARCL1 GLI3 MAG OXGR1 ADAMTS2 CNTNAP2 CPE NGFR DKK2 MUC20P1 SCARA5 FBXL7 OR13E1P RASSF2 DOCK11 FOXI1 PTPRT COL14A1 C1QTNF2 CDH9 OR13J1 EMILIN3 ODAD3 SFRP2 CDO1
FAT4 RUNX1T1 MMP26 ANTXR1 TMEM119 TGFB3 ERP27 HCN2 FAM13C EBF1 POGLUT3 ZCCHC24 TWIST2 TMTC1 DMRT2 CTD-2021A8.3 ASTN1 MMP16 TMOD1 C1orf198 WNT2B CLNK SGCG OLFML3 MAGEE2
GU182357.5 SERPINF1 NAALAD2 ROR1 NCAM1 DAAM2 PDE3A SPOCK3 GDNF CDH11 DNAJC18 TWIST1 ADAM12 RHCG TLX2 NID2 OR7E96P DCHS2 LRRTM1 FST CCN4 GLI2 AGTR2 NTRK3 HMCN1
CPXM2 CKMT1A RP1-215K18.4 CAMK4 OR51A4 OTUD7A PABPC4L MEX3B MYOCD AFF2 CELF2 NRK SVEP1 SGCD AC005077.14 MEF2A LHFPL7 TMEM38A CERKL DCC LL0XNC01-37G1.2 TSHZ3 BACH2 NOTCH2 ZC2HC1A
COL21A1 MEIS1 ANGPTL1 SEMA3D ITGA9 ZSCAN26 LVRN SIN3A SDC2 ATP6V0D2 RPRM FZD1 EGFL6 HEPH ANKRD29 TUB EPHA3 FOXP2 ADAMTSL1 PHKA1 FYN GLI1 TCF12 TMOD2 PACRG
SLC16A11 FAIM2 MFAP4 SYT10 PPM1L CCDC8 LATS1 CEND1 PYGO1 RBFOX2 TECTA PLXDC2 OR1N1 MYH10 DPP6 FKBP7 RP11-380D15.2 GAS1 PIP ROBO2 TDRD6 ZFHX4 RAB30 MAPRE2 MAP1B
TMEM263 LRRC17 DCLK1 CAPN6 TRIL ADAM33 LRRC4C RBMS3 ARHGEF6 CRISPLD1 POU6F1 OR51F5P SMAD9 WASF1 FSTL1 FAT3 RP3-474G15.1 MOXD1 ARL6 EEF1A1P11 SH3BGRL COLGALT2 ZFPM2 GPC3 SLIT2
MN1 LDB2 GPRASP2 KLK2 OLFML2B ZCCHC14 COLEC12 LRCH2 NDNF PCNX4 DCHS1 PYGM TMEM8B CSRNP3 CRTC3 ARHGAP21 UBTD2 KANK4 NR2F1 COL5A1 RARB COL9A3 EMILIN2 NREP PHACTR2
